# Negative Regulation of Response to Food (GO:0032096)

Organism: Homo sapiens
Source: Enrichr library GO Biological Process 2026
Set type: genes annotated to a Gene Ontology biological process
Resource: http://www.geneontology.org/

Genes (12):
- GDF15 (growth differentiation factor 15)
- UCN (urocortin)
- LEP (leptin)
- SPX (spexin hormone)
- POMC (proopiomelanocortin)
- GPR45 (G protein-coupled receptor 45)
- GFRAL (GDNF family receptor alpha like)
- ADCY3 (adenylate cyclase 3)
- PPARA (peroxisome proliferator activated receptor alpha)
- MC4R (melanocortin 4 receptor)
- NENF (neudesin neurotrophic factor)
- CARTPT (CART prepropeptide)
